Organism: Mus musculus
Source: Gene Ontology annotations
Aspect: biological process
Evidence codes: IDA direct assay; IMP mutant phenotype

Genes annotated directly (2):
- Capn3 (calpain 3): involved in, IDA PMID:20139084
- Sox15 (SRY (sex determining region Y)-box 15): involved in, IMP PMID:17363903

GO term: positive regulation of satellite cell activation involved in skeletal muscle regeneration
Any process that activates, maintains or increases the frequency, rate or extent of activation of satellite cell involved in skeletal muscle regeneration. The activation of satellite cell is the process that initiates satellite cell division by causing it to move from quiescence to the G1 stage of the cell cycle. The cell swells and there are a number of other small changes. The cells then start to divide. Following cell division the cells will differentiate.
Identifier: GO:0014718
Parent terms: is a regulation of satellite cell activation involved in skeletal muscle regeneration; is a positive regulation of skeletal muscle tissue regeneration; is a positive regulation of cell activation
Regulates: positively regulates satellite cell activation involved in skeletal muscle regeneration
